Organism: Homo sapiens
Source: Harmonizome dataset Pathway Commons Protein-Protein Interactions
Set type: interacting protein
Association: protein-protein associations from low-throughput or high-throughput protein-protein interaction data
Measurement: association by data aggregation

Genes (61):
- CMC1 (C-X9-C motif containing 1)
- COA1 (cytochrome c oxidase assembly factor 1)
- COA3 (cytochrome c oxidase assembly factor 3)
- COX11 (cytochrome c oxidase copper chaperone COX11)
- COX14 (cytochrome c oxidase assembly factor COX14)
- COX15 (cytochrome c oxidase assembly factor COX15)
- COX16 (cytochrome c oxidase assembly factor COX16)
- COX4I1 (cytochrome c oxidase subunit 4I1)
- COX5A (cytochrome c oxidase subunit 5A)
- COX6C (cytochrome c oxidase subunit 6C)
- COXFA4 (cytochrome c oxidase associated subunit FA4)
- DNAJB1 (DnaJ heat shock protein family (Hsp40) member B1)
- ECSIT (ECSIT signaling integrator)
- ELAVL1 (ELAV like RNA binding protein 1)
- MAVS (mitochondrial antiviral signaling protein)
- NDUFA10 (NADH:ubiquinone oxidoreductase subunit A10)
- NDUFA11 (NADH:ubiquinone oxidoreductase subunit A11)
- NDUFA12 (NADH:ubiquinone oxidoreductase subunit A12)
- NDUFA13 (NADH:ubiquinone oxidoreductase subunit A13)
- NDUFA2 (NADH:ubiquinone oxidoreductase subunit A2)
- NDUFA5 (NADH:ubiquinone oxidoreductase subunit A5)
- NDUFA6 (NADH:ubiquinone oxidoreductase subunit A6)
- NDUFA7 (NADH:ubiquinone oxidoreductase subunit A7)
- NDUFA8 (NADH:ubiquinone oxidoreductase subunit A8)
- NDUFA9 (NADH:ubiquinone oxidoreductase subunit A9)
- NDUFAF1 (NADH:ubiquinone oxidoreductase complex assembly factor 1)
- NDUFB10 (NADH:ubiquinone oxidoreductase subunit B10)
- NDUFB11 (NADH:ubiquinone oxidoreductase subunit B11)
- NDUFB3 (NADH:ubiquinone oxidoreductase subunit B3)
- NDUFB5 (NADH:ubiquinone oxidoreductase subunit B5)
- NDUFB7 (NADH:ubiquinone oxidoreductase subunit B7)
- NDUFB8 (NADH:ubiquinone oxidoreductase subunit B8)
- NDUFB9 (NADH:ubiquinone oxidoreductase subunit B9)
- NDUFS1 (NADH:ubiquinone oxidoreductase core subunit S1)
- NDUFS2 (NADH:ubiquinone oxidoreductase core subunit S2)
- NDUFS3 (NADH:ubiquinone oxidoreductase core subunit S3)
- NDUFS4 (NADH:ubiquinone oxidoreductase subunit S4)
- NDUFS5 (NADH:ubiquinone oxidoreductase subunit S5)
- NDUFS6 (NADH:ubiquinone oxidoreductase subunit S6)
- NDUFS7 (NADH:ubiquinone oxidoreductase core subunit S7)
- NDUFS8 (NADH:ubiquinone oxidoreductase core subunit S8)
- NDUFV1 (NADH:ubiquinone oxidoreductase core subunit V1)
- NDUFV2 (NADH:ubiquinone oxidoreductase core subunit V2)
- NDUFV3 (NADH:ubiquinone oxidoreductase subunit V3)
- OCIAD2 (OCIA domain containing 2)
- OMA1 (OMA1 zinc metallopeptidase)
- PNKD (PNKD metallo-beta-lactamase domain containing)
- RDH13 (retinol dehydrogenase 13)
- SFXN1 (sideroflexin 1)
- SFXN4 (sideroflexin 4)
- SLC25A11 (solute carrier family 25 member 11)
- SLC25A12 (solute carrier family 25 member 12)
- SLC25A3 (solute carrier family 25 member 3)
- SMIM20 (small integral membrane protein 20)
- SURF1 (SURF1 cytochrome c oxidase assembly factor)
- TIMM21 (translocase of inner mitochondrial membrane 21)
- TIMMDC1 (translocase of inner mitochondrial membrane domain containing 1)
- TMEM177 (transmembrane protein 177)
- TMEM223 (transmembrane protein 223)
- TMEM70 (transmembrane protein 70)
- UBC (ubiquitin C)

Gene list: NDUFC2
NADH dehydrogenase (ubiquinone) 1, subcomplex unknown, 2, 14.5kDa.  (NCBI Entrez Gene Database, 4718)
Link: http://www.ncbi.nlm.nih.gov/gene/4718
